N-acetylglucosaminyldiphosphodolichol N-acetylglucosaminyltransferase activity
Caenorhabditis elegans, Gene Ontology annotations

Catalysis of the reaction: UDP-N-acetyl-D-glucosamine + N-acetyl-D-glucosaminyl-diphosphodolichol = UDP + N,N''-diacetylchitobiosyldiphosphodolichol.

Identifier: GO:0004577
Parent terms: is a acetylglucosaminyltransferase activity
Aspect: molecular function
Evidence codes: IEA electronic annotation

Genes annotated directly (1):
- algn-13 (UDP-N-acetylglucosamine transferase subunit ALG13): enables, IEA
